Anandamide
Homo sapiens, DSigDB

Evidence: ChEMBL activity

Targets (2):
- ALDH1A1 (aldehyde dehydrogenase 1 family member A1): Potency 10000.0 nM
- FAAH (fatty acid amide hydrolase)
